Organism: Macaca mulatta
Source: Gene Ontology annotations
Aspect: biological process
Evidence codes: IEA electronic annotation

Genes annotated directly (1):
- RAB24 (RAB24, member RAS oncogene family): involved in, IEA

Further genes annotated to more specific terms (105):
NUF2, HSF2BP, SYCE3, ERCC4, MEI1, SPIRE2, BRCA2, BRDT, FIGNL1, TAF1L, SYCE1, SMC4, TEX11, SPATA22, KASH5, ESPL1, IHO1, CNTD1, KNL1, CCNB1IP1, SLX4, A0A1D5RJ78, TEX12, MAJIN, RAD54B,
DDB1, ORC4, TOP2B, BRIP1, RBM46, MSH5, GSK3B, FBXO47, ING2, ZWINT, SLC25A31, EME2, MEIOC, RMI1, M1AP, SWSAP1, SYCP1, SPO11, TDRD9, SUN1, SPIRE1, FANCM, TESMIN, PSMC3IP, SYCE1L,
TERB2, RPL10L, BRME1, WASHC5, PTTG1, RAD51, MAEL, MND1, NDC80, SKA3, ATM, MSH4, KCTD19, LOC703593, TEX14, HORMAD2, TRIP13, SKA2, UBR2, SKA1, ANKLE1, DNMT3L, RNF212, SGO2, TOP2A,
CENPX, FIRRM, FARSA, ZNF541, MARF1, MEIOB, HORMAD1, SHCBP1L, RNF212B, WEE2, HSF5, INCENP, RAD51C, MEI4, RAD54L, LOC716070, TERB1, TDRKH, SGO1, TEX15, CENPS, BAG6, MUS81, SIRT7, FOXJ3,
SHOC1, C7H14orf39, EME1, C1H1orf146, ASZ1

GO term: meiotic nuclear division
One of the two nuclear divisions that occur as part of the meiotic cell cycle.
Identifier: GO:0140013
Synonyms: meiosis
Parent terms: is a nuclear division; is a meiotic cell cycle process
Child terms with annotated genes: meiosis I (78); male meiotic nuclear division (28); female meiotic nuclear division (16); meiotic chromosome segregation (49); meiotic spindle midzone assembly (1)
